Disease: congenital disorder of glycosylation Im
Species: Xenopus laevis
Database: Alliance of Genome Resources disease annotations
Description: A congenital disorder of glycosylation I that is characterized by muscular hypotonia and ichthyosis and has material basis in homozygous mutation in the DOLK gene, which encodes the enzyme responsible for the final step of the de novo biosynthesis of dolichol phosphate, on chromosome 9q34.
Identifier: DOID:0080565
Synonyms: CDG1m; CDG Im; CDGIm; congenital disorder of glycosylation 1m; Congenital Disorder of Glycosylation Type 1M; congenital disorder of glycosylation, type Im
Parent terms: is a congenital disorder of glycosylation type I; is a autosomal recessive disease
Evidence codes: IEA electronic annotation

Associated genes (2):
- dolk.L (dolichol kinase L homeolog): implicated via orthology, IEA based on DOLK (Hsa)
- dolk.S (dolichol kinase S homeolog): implicated via orthology, IEA based on DOLK (Hsa)
